CI-1033
Homo sapiens, DSigDB

Evidence: kinase inhibitor profiling, Kinome Scan panel

Targets (31):
- RIPK2 (receptor interacting serine/threonine kinase 2): Kd 300.0 nM
- MAP4K2 (mitogen-activated protein kinase kinase kinase kinase 2): Kd 330.0 nM
- TGFBR2 (transforming growth factor beta receptor 2): Kd 800.0 nM
- IRAK1 (interleukin 1 receptor associated kinase 1): Kd 450.0 nM
- MKNK1 (MAPK interacting serine/threonine kinase 1): Kd 260.0 nM
- LCK (LCK proto-oncogene, Src family tyrosine kinase): Kd 320.0 nM
- BLK (BLK proto-oncogene, Src family tyrosine kinase): Kd 45.0 nM
- JAK3 (Janus kinase 3): Kd 630.0 nM
- ABL1 (ABL proto-oncogene 1, non-receptor tyrosine kinase): Kd 42.0 nM; Kd 69.0 nM; Kd 38.0 nM; Kd 30.0 nM
- ERBB3 (erb-b2 receptor tyrosine kinase 3): Kd 210.0 nM
- LYN (LYN proto-oncogene, Src family tyrosine kinase): Kd 810.0 nM
- GAK (cyclin G associated kinase): Kd 100.0 nM
- ERBB2 (erb-b2 receptor tyrosine kinase 2): Kd 56.0 nM
- MAP2K5 (mitogen-activated protein kinase kinase 5): Kd 60.0 nM
- MET (MET proto-oncogene, receptor tyrosine kinase): Kd 830.0 nM
- MAP3K19 (mitogen-activated protein kinase kinase kinase 19): Kd 700.0 nM
- KIT (KIT proto-oncogene, receptor tyrosine kinase): Kd 700.0 nM; Kd 600.0 nM
- LRRK2 (leucine rich repeat kinase 2): Kd 500.0 nM
- ERBB4 (erb-b2 receptor tyrosine kinase 4): Kd 6.5 nM
- DDR1 (discoidin domain receptor tyrosine kinase 1): Kd 400.0 nM
- EPHA6 (EPH receptor A6): Kd 270.0 nM
- MAP2K7 (mitogen-activated protein kinase kinase 7): Kd 110.0 nM
- EPHB6 (EPH receptor B6): Kd 640.0 nM
- SIK3 (SIK family kinase 3): Kd 700.0 nM
- ABL2 (ABL proto-oncogene 2, non-receptor tyrosine kinase): Kd 870.0 nM
- EGFR (epidermal growth factor receptor): Kd 0.26 nM; Kd 0.22 nM; Kd 0.13 nM; Kd 0.24 nM
- RET (ret proto-oncogene): Kd 840.0 nM
- CSNK1E (casein kinase 1 epsilon): Kd 420.0 nM
- TYRO3 (TYRO3 protein tyrosine kinase): Kd 1000.0 nM
- FLT3 (fms related receptor tyrosine kinase 3): Kd 730.0 nM; Kd 490.0 nM
- TXK (TXK tyrosine kinase): Kd 700.0 nM
